Curated Gene Ontology annotations of one organism
Evidence codes: IDA direct assay

carotenoid dioxygenase activity (molecular function, GO:0010436)
- blh (Beta-carotene 15,15'-dioxygenase): enables, IDA PMID:19366683

carotene catabolic process (biological process, GO:0016121)
- blh: involved in, IDA PMID:19366683

retinal metabolic process (biological process, GO:0042574)
- blh: involved in, IDA PMID:19366683

Organism: uncultured marine bacterium 66A03
